Disease: Uveitis
Species: Homo sapiens
Database: DisGeNET, curated associations
UMLS: C0042164
Class: Disease or Syndrome

Associated genes (9):
- RBP3 (retinol binding protein 3): score 0.37; CTD; 1 papers
- SERPINF1 (serpin family F member 1): score 0.32; CTD; 1 papers
- ALB (albumin): score 0.30; CTD; 1 papers
- CALB2 (calbindin 2): score 0.30; CTD; 1 papers
- CRYAA (crystallin alpha A): score 0.30; CTD; 2 papers
- CRYBB2 (crystallin beta B2): score 0.30; CTD; 2 papers
- HSPA9 (heat shock protein family A (Hsp70) member 9): score 0.30; CTD; 1 papers
- SAG (S-antigen visual arrestin): score 0.30; CTD; 1 papers
- SOD2 (superoxide dismutase 2): score 0.30; CTD; 2 papers
